Gene list: MP_DECREASED_SUSCEPTIBILITY_TO_CORONAVIRIDAE_INFECTION_INDUCED_MORBIDITY_MORTALITY
Species: Mus musculus
Database: MSigDB 2026.2.Mm, Mammalian Phenotype Ontology
Description: decreased likelihood that an organism will display the expected moribund state caused by a Coronaviridae infection or from components of or toxins produced by a virus from this Family
Exact source: MP:0031047

Members (5):
Kctd9 Ceacam1 Dpp4 Pla2g2d Fgl2
